# BIOCARTA_BAD_PATHWAY

Organism: Homo sapiens
Source: MSigDB C2, Enrichment Map gene sets

Genes (19):
- ADCY1 (adenylate cyclase 1)
- BAD (BCL2 associated agonist of cell death)
- BAX (BCL2 associated X, apoptosis regulator)
- BCL2 (BCL2 apoptosis regulator)
- CSF2RB (colony stimulating factor 2 receptor subunit beta)
- IGF1 (insulin like growth factor 1)
- IGF1R (insulin like growth factor 1 receptor)
- IL3 (interleukin 3)
- IL3RA (interleukin 3 receptor subunit alpha)
- KIT (KIT proto-oncogene, receptor tyrosine kinase)
- KITLG (KIT ligand)
- MAPK1 (mitogen-activated protein kinase 1)
- MAPK3 (mitogen-activated protein kinase 3)
- PIK3CA (phosphatidylinositol-4,5-bisphosphate 3-kinase catalytic subunit alpha)
- PIK3R1 (phosphoinositide-3-kinase regulatory subunit 1)
- PRKACG (protein kinase cAMP-activated catalytic subunit gamma)
- PRKAR1A (protein kinase cAMP-dependent type I regulatory subunit alpha)
- PRKAR1B (protein kinase cAMP-dependent type I regulatory subunit beta)
- RPS6KA1 (ribosomal protein S6 kinase A1)
